PE(18:4(6Z,9Z,12Z,15Z)/22:2(13Z,16Z))
Homo sapiens, Harmonizome dataset HMDB Metabolites of Enzymes

Link: http://www.hmdb.ca/metabolites/HMDB09206
Set type: metabolite
Association: protein-metabolite associations by manual literature curation
Measurement: association by literature curation

Genes (42):
PLSCR3, PLD4, ATP8A1, PLA2G2D, PLA2G3, ATP8B3, ABHD4, ATP10A, ATP8B4, PISD, PEMT, ATP11A, PLA2G5, ATP8A2, ATP9A, ATP11B, PLSCR1, PLD1, ATP8B1, NAPEPLD, PLSCR5, CEPT1, PLD2, PEBP1, PLA2G1B,
PLA2G4A, PEBP4, ATP8B2, PLTP, PLA2G2E, PLSCR4, ATP10D, PLA2G4B, PLD3, PLA2G2F, ATP11C, PLA2G10, SELENOI, PLA2G6, PLSCR2, ATP10B, PLA2G12B
